# PMC7952727-41467 2021 21841 MOESM3 ESM.xlsx-Up-regulation-Gene Names

Organism: Homo sapiens
Source: Enrichr library Rummagene signatures
Set type: gene sets mined from supplementary tables of open-access papers
Resource: https://rummagene.com/

Labelled up (15):
ASNS, COX17, CTSC, HMOX1, IFRD1, MTHFD2, NEU1, PCK2, PHGDH, PSAP, PSAT1, SLC1A5, SLC3A2, TRIAP1, WARS1

Study: PMC7952727
